# avian influenza

Organism: Rattus norvegicus
Source: Rat Genome Database disease ontology annotations
Evidence codes: ISO sequence orthology

An influenza that results in infection located in respiratory tract of humans, domestic and wild birds, has material basis in Influenza A virus (Alphainfluenzavirus influenzae), which is transmitted by contact with infected poultry. At least five strains of avian influenza A viruses (H5N1, H7N3, H7N2, H7N7 and H9N2) are known to cause human infections. The infection has symptom fever, has symptom cough, has symptom sore throat, has symptom muscle aches, has symptom nausea, has symptom diarrhea, has symptom vomiting, has symptom neurologic changes, has symptom pneumonia, and has symptom acute respiratory distress.

Genes annotated directly (4):
- Ace2 (angiotensin converting enzyme 2): severity, ISO PMID:24800825 | treatment, ISO PMID:24800825
- Ripk3 (receptor-interacting serine-threonine kinase 3): ameliorates, ISO PMID:28423682
- Mx1 (MX dynamin like GTPase 1): ISO from CTD PMID:178595 | susceptibility, ISO PMID:28396461
- Ptgs2 (prostaglandin-endoperoxide synthase 2): ISO PMID:18613795

Identifier: DOID:4492
Synonyms: Avian Flu; avian influenzas; bird flu; Fowl Plague; influenza in bird; influenza in birds
Parent terms: is a influenza; is a Bird Diseases
